ZNF682
Homo sapiens, miEAA, miRTarBase mature

microRNAs (80):
- hsa-miR-770-5p
- hsa-miR-6807-5p
- hsa-miR-1304-3p
- hsa-miR-3615
- hsa-miR-1234-3p
- hsa-miR-6727-3p
- hsa-miR-3925-3p
- hsa-miR-150-5p
- hsa-miR-23b-3p
- hsa-miR-4638-5p
- hsa-miR-519d-3p
- hsa-miR-6809-3p
- hsa-miR-106b-5p
- hsa-miR-6837-3p
- hsa-miR-302a-3p
- hsa-miR-520c-3p
- hsa-miR-1976
- hsa-miR-595
- hsa-miR-6877-3p
- hsa-miR-130a-5p
- hsa-miR-520g-3p
- hsa-miR-4713-5p
- hsa-miR-6741-3p
- hsa-miR-17-5p
- hsa-miR-520e-3p
- hsa-miR-122-3p
- hsa-miR-4768-5p
- hsa-miR-5089-5p
- hsa-miR-1307-3p
- hsa-miR-4722-3p
- hsa-miR-6506-5p
- hsa-miR-619-5p
- hsa-miR-372-3p
- hsa-miR-4279
- hsa-miR-766-3p
- hsa-miR-2276-3p
- hsa-miR-4284
- hsa-miR-25-3p
- hsa-miR-512-3p
- hsa-miR-302b-3p
- hsa-miR-302e
- hsa-miR-183-3p
- hsa-miR-532-3p
- hsa-miR-373-3p
- hsa-miR-581
- hsa-miR-6073
- hsa-miR-4731-5p
- hsa-miR-4485-5p
- hsa-miR-412-3p
- hsa-miR-4255
- hsa-miR-6833-3p
- hsa-miR-520d-3p
- hsa-miR-520a-3p
- hsa-miR-6747-3p
- hsa-miR-520b-3p
- hsa-miR-302c-3p
- hsa-miR-302d-3p
- hsa-miR-6845-3p
- hsa-miR-6819-3p
- hsa-miR-520h
- hsa-miR-7107-5p
- hsa-miR-106a-5p
- hsa-miR-6873-3p
- hsa-miR-5589-5p
- hsa-miR-526b-3p
- hsa-miR-6778-3p
- hsa-miR-23a-3p
- hsa-miR-6754-3p
- hsa-miR-20a-5p
- hsa-miR-186-3p
- hsa-miR-4712-5p
- hsa-miR-20b-5p
- hsa-miR-93-5p
- hsa-miR-6890-3p
- hsa-miR-8070
- hsa-miR-125b-1-3p
- hsa-miR-2116-3p
- hsa-miR-142-3p
- hsa-miR-23c
- hsa-miR-609
